GO term: phosphoethanolamine N-methyltransferase activity
Species: Arabidopsis thaliana
Database: Gene Ontology annotations
Description: Catalysis of the reaction: S-adenosyl-L-methionine + ethanolamine phosphate = S-adenosyl-L-homocysteine + N-methylethanolamine phosphate.
Identifier: GO:0000234
Parent terms: is a N-methyltransferase activity; is a S-adenosylmethionine-dependent methyltransferase activity
Aspect: molecular function
Evidence codes: EXP inferred from experiment; IDA direct assay; IEA electronic annotation

Genes annotated directly (3):
- AT1G73600 (S-adenosyl-L-methionine-dependent methyltransferases superfamily protein): enables, IDA PMID:29777000; IEA
- PMEAMT (S-adenosyl-L-methionine-dependent methyltransferases superfamily protein): enables, IDA PMID:20650897; EXP PMID:30381317; IEA
- XPL1 (S-adenosyl-L-methionine-dependent methyltransferases superfamily protein): enables, EXP PMID:11115895; IEA
